# Cowden syndrome 6

Organism: Caenorhabditis elegans
Source: Alliance of Genome Resources disease annotations
Evidence codes: IEA electronic annotation

A Cowden syndrome that has material basis in heterozygous mutation in the AKT1 gene on chromosome 14q32.3.

Associated genes (2):
- akt-1 (Serine/threonine-protein kinase akt-1): implicated via orthology, IEA based on AKT1 (Hsa)
- akt-2 (Serine/threonine-protein kinase akt-2): implicated via orthology, IEA based on AKT1 (Hsa)

Identifier: DOID:0081002
Synonyms: Cowden disease 6; CWS6
Parent terms: is a autosomal dominant disease; is a Cowden syndrome
